Set: Live Birth
Species: Homo sapiens
Database: Enrichr library PhenGenI Association 2021
Set type: genes mapped to variants associated with a trait
Resource: https://www.ncbi.nlm.nih.gov/gap/phegeni

Genes (67):
AIFM1P1 ARF4P5 C6orf118 CACNA2D3 CAMTA1 COL2A1 DCP1A DPP6 EMX2 ERBB4 EYS FADS2 GAPDHP21 GLIS3 GRM3 INPP5A INSC IRF2 IRF8 LINC00301 LINGO2 LOC101928875 MAGEA1 MAGEA13P MALRD1
MGAT5 MIR148A MIR301A MIR3144 MOV10L1 MS4A13 NAALADL2 NCKAP5 NEGR1 NFE2L3 NPAS3 OLFML2B OSMR-DT OXR1 PNMA3 PNMA5 PPP2R3A PRICKLE2 PTPRD PTTG1P1 QKI RAB11FIP2 RNASET2 RND3 RPL13AP15
RPL6P16 RPS25P4 SKA2 SLC29A3 SLC7A11 SMAD9 SNORD56B SORL1 ST13P20 TRE-CTC9-1 UBR5 VWA3B ZBTB16 ZFYVE9P1 ZNF275 ZNF385B ZWINT
